endocardial cushion fusion
Macaca mulatta, Gene Ontology annotations

The cell-cell adhesion process of mesenchymal cardiac cushion cells that contributes to the process of cushion shaping.

Identifier: GO:0003274
Parent terms: is a cell adhesion involved in heart morphogenesis; is a cell-cell adhesion; part of endocardial cushion morphogenesis
Aspect: biological process
Evidence codes: IEA electronic annotation

Genes annotated directly: involved in, IEA (4):
TGFB2, ACVR1, GATA5, TGFBR2
